potassium ion binding
Candida parapsilosis CDC317, Gene Ontology annotations

Binding to a potassium ion (K+).

Identifier: GO:0030955
Synonyms: K ion binding
Parent terms: is a alkali metal ion binding
Aspect: molecular function
Evidence codes: IEA electronic annotation

Genes annotated directly (1):
- CDC19 (pyruvate kinase): enables, IEA
